Relations of Homo sapiens TF in MSigDB transcription factor motif sets, through Pathway Commons

TF has its expression controlled by ESRRA; FOXA1; GATA1; GATA3; LEF1.